Organism: Homo sapiens
Source: Gene Ontology annotations
Aspect: biological process
Evidence codes: IBA biological aspect of ancestor; IDA direct assay; IEA electronic annotation; ISS sequence or structural similarity; TAS traceable author statement

Genes annotated directly (19):
- AGPAT2 (1-acylglycerol-3-phosphate O-acyltransferase 2): involved in, IEA
- DGAT1 (diacylglycerol O-acyltransferase 1): acts upstream of or within, IDA PMID:18458083 | involved in, IDA PMID:18238778; IDA PMID:32433610; IDA PMID:32433611; IEA; 1 more
- GPAM (glycerol-3-phosphate acyltransferase, mitochondrial): involved in, IDA PMID:18238778; TAS; IBA; IEA
- TMEM68 (transmembrane protein 68): involved in, IDA PMID:37648867
- LPIN3 (lipin 3): involved in, IBA
- DGAT2 (diacylglycerol O-acyltransferase 2): involved in, IDA PMID:11481335; IDA PMID:27184406; TAS; IBA; 1 more
- LPIN1 (lipin 1): involved in, IDA PMID:29765047; TAS; IBA
- MOGAT3 (monoacylglycerol O-acyltransferase 3): involved in, IDA PMID:27184406; TAS; IBA; IEA
- GK (glycerol kinase): involved in, TAS
- AGMO (alkylglycerol monooxygenase): involved in, TAS; IEA
- GPAT3 (glycerol-3-phosphate acyltransferase 3): involved in, IDA PMID:17170135; IEA
- GPAT4 (glycerol-3-phosphate acyltransferase 4): involved in, ISS
- LPIN2 (lipin 2): involved in, TAS; IBA
- LPGAT1 (lysophosphatidylglycerol acyltransferase 1): involved in, ISS; IEA
- MOGAT1 (monoacylglycerol O-acyltransferase 1): involved in, TAS; IBA; IEA
- ACSL1 (acyl-CoA synthetase long chain family member 1): involved in, IEA
- GPAT2 (glycerol-3-phosphate acyltransferase 2, mitochondrial): involved in, ISS; IBA
- MOGAT2 (monoacylglycerol O-acyltransferase 2): involved in, TAS; IBA; IEA
- PNPLA3 (patatin like domain 3, 1-acylglycerol-3-phosphate O-acyltransferase): involved in, IDA PMID:15364929; IDA PMID:22560221; IEA

Shown not to apply (1):
- GPAT4 : involved in, IDA PMID:18238778

GO term: triglyceride biosynthetic process
The chemical reactions and pathways resulting in the formation of a triglyceride, any triester of glycerol.
Identifier: GO:0019432
Synonyms: triacylglycerol biosynthesis; triacylglycerol biosynthetic process; triglyceride anabolism; triglyceride biosynthesis; triglyceride formation; triglyceride synthesis
Parent terms: is a triglyceride metabolic process; is a acylglycerol biosynthetic process
